Organism: Gallus gallus
Source: Gene Ontology annotations
Aspect: molecular function
Evidence codes: IEA electronic annotation; ISS sequence or structural similarity

Genes annotated directly (1):
- ELP3 (elongator acetyltransferase complex subunit 3): enables, IEA; ISS

GO term: tRNA uridine(34) acetyltransferase activity
Catalysis of the reaction: acetyl-CoA + H2O + S-adenosyl-L-methionine + uridine(34) in tRNA = 5'-deoxyadenosine + carboxymethyluridine(34) in tRNA + CoA + 2 H+ + L-methionine.
Identifier: GO:0106261
Parent terms: is a acetyltransferase activity; is a catalytic activity, acting on a tRNA
